GO term: collagen fibril organization
Species: Macaca mulatta
Database: Gene Ontology annotations
Description: Any process that determines the size and arrangement of collagen fibrils within an extracellular matrix.
Identifier: GO:0030199
Synonyms: collagen fibril organisation; fibrillar collagen organization
Parent terms: is a extracellular matrix organization
Aspect: biological process
Evidence codes: IBA biological aspect of ancestor; IEA electronic annotation; ISS sequence or structural similarity

Genes annotated directly (4):
- COL11A2 (collagen type XI alpha 2 chain): involved in, IEA; IBA
- COL3A1 (collagen type III alpha 1 chain): involved in, IEA; IBA
- TGFB2 (transforming growth factor beta 2): involved in, ISS; IEA
- COL1A1 (collagen type I alpha 1 chain): involved in, IEA; IBA

Genes annotated directly: involved in, IBA; IEA (6):
OPTC COL1A2 COL2A1 COL5A2 COL5A1 LOXL2

Genes annotated directly: involved in, IBA (16):
LOXL3 COL5A3 CRTAP PLOD1 P4HA1 SERPINH1 LOX SCARA3 LOXL1 PLOD3 COL28A1 P3H4 DPT LOXL4 COL11A1 PLOD2

Genes annotated directly: involved in, IEA (13):
ADAMTS12, ADAMTS19, ADAMTS2, ADAMTS3, BMP1, COMP, CYP1B1, FMOD, GREM1, PXDN, SERPINF2, TLL1, TLL2
